Gene set: rhinitis
Species: Mus musculus (genes given as human orthologs)
Database: Harmonizome dataset MPO Gene-Phenotype Associations
Description: A upper respiratory infectious disease which involves irritation and inflammation of the mucous membrane of the nose due to viruses, bacteria or irritants. The inflammation results in generation of excessive amounts of mucus leading to runny nose, as well as nasal congestion and post-nasal drip. (Human Disease Ontology, DOID_4483)
Link: http://www.informatics.jax.org/searches/Phat.cgi?id=MP:0001867
Set type: phenotype
Association: gene-phenotype associations from phenotyping studies of knockout mice
Measurement: association by various assays depending on phenotype

Genes (10):
- AK7 (adenylate kinase 7)
- CACNA2D2 (calcium voltage-gated channel auxiliary subunit alpha2delta 2)
- CEBPE (CCAAT enhancer binding protein epsilon)
- CUX1 (cut like homeobox 1)
- E2F4 (E2F transcription factor 4)
- GPC3 (glypican 3)
- HYDIN (HYDIN axonemal central pair apparatus protein)
- STK36 (serine/threonine kinase 36)
- TP73 (tumor protein p73)
- TTLL1 (TTL family tubulin polyglutamylase complex subunit L1)
